Set: GOBP_HEME_A_BIOSYNTHETIC_PROCESS
Species: Mus musculus
Database: MSigDB 2026.2.Mm, GO biological process
Description: heme A biosynthetic process
Exact source: GO:0006784

Members (10):
Cox10, Alad, Cpox, Cox15, Hmbs, Uros, Alas1, Fech, Urod, Ppox
